Organism: Drosophila melanogaster
Source: Alliance of Genome Resources disease annotations
Evidence codes: IEA electronic annotation

Associated genes (23):
- bnl (branchless): marker via orthology, IEA based on FGF7 (Hsa)
- fz (frizzled): marker via orthology, IEA based on FZD2 (Hsa)
- Parp1 (Poly-(ADP-ribose) polymerase 1): marker via orthology, IEA based on Parp1 (Rno)
- rump (rumpelstiltskin): marker via orthology, IEA based on HNRNPM (Hsa)
- CG4467 (uncharacterized protein): marker via orthology, IEA based on LNPEP (Hsa)
- enok (enoki mushroom): implicated via orthology, IEA based on KAT6B (Hsa)
- Wnt2 (Wnt oncogene analog 2): marker via orthology, IEA based on WNT7A (Hsa)
- gig (gigas): marker via orthology, IEA based on TSC2 (Hsa)
- Fak (Focal adhesion kinase): implicated via orthology, IEA based on PTK2 (Hsa)
- Myc (Myc): implicated via orthology, IEA based on Myc (Rno)
- CG7497 (uncharacterized protein): marker via orthology, IEA based on PTGER3 (Hsa)
- XRCC1 (XRCC1): implicated via orthology, IEA based on XRCC1 (Hsa)
- CycG (Cyclin G): marker via orthology, IEA based on CCNG1 (Hsa)
- PCNA2 (Proliferating cell nuclear antigen 2): marker via orthology, IEA based on PCNA (Hsa), Pcna (Rno)
- CkIIbeta (Casein kinase II beta subunit): marker via orthology, IEA based on CSNK2B (Hsa)
- Pten (Phosphatase and tensin homolog): marker via orthology, IEA based on PTEN (Hsa)
- Khc (Kinesin heavy chain): marker via orthology, IEA based on KIF5C (Hsa)
- Pvf1 (PDGF- and VEGF-related factor 1): marker via orthology, IEA based on PDGFA (Hsa), PDGFB (Hsa)
- Nos (Nitric oxide synthase): marker via orthology, IEA based on NOS3 (Hsa)
- babo (baboon): implicated via orthology, IEA based on Tgfbr1 (Rno)
- E(z) (Enhancer of zeste): marker via orthology, IEA based on Ezh2 (Rno)
- Wnt5 (Wnt oncogene analog 5): marker via orthology, IEA based on WNT5B (Hsa)
- PCNA (Proliferating cell nuclear antigen): marker via orthology, IEA based on PCNA (Hsa), Pcna (Rno)

Further genes annotated to more specific terms (20):
Ama chico Col4a1 DIP-alpha DIP-beta DIP-epsilon DIP-eta DIP-gamma DIP-iota DIP-kappa DIP-lambda DIP-theta DIP-zeta Fum1 Fum2 Fum3 Fum4 gw Nuak vkg

Disease: leiomyoma
A cell type benign neoplasm that is a benign tumor of smooth muscle cells.
Identifier: DOID:127
Synonyms: fibroid; fibroids; Fibroid Tumor; Fibroid Tumors; Fibroid Uterus; Fibromyoma
Parent terms: is a cell type benign neoplasm; is a Muscle Tissue Neoplasms
Child terms with annotated genes: uterine fibroid (17); leiomyomatosis (4)
